Dermatitis, Allergic Contact
Homo sapiens, Harmonizome dataset HuGE Navigator Gene-Phenotype Associations

Set type: phenotype
Association: gene-phenotype associations by automated GWAS curation
Measurement: genetic association by text-mining

Genes (20):
- ACE (angiotensin I converting enzyme)
- CYP1A1 (cytochrome P450 family 1 subfamily A member 1)
- CYP3A4 (cytochrome P450 family 3 subfamily A member 4)
- EPHX1 (epoxide hydrolase 1)
- FLG (filaggrin)
- GSTM1 (glutathione S-transferase mu 1)
- GSTT1 (glutathione S-transferase theta 1)
- IL16 (interleukin 16)
- IL1B (interleukin 1 beta)
- IL1RN (interleukin 1 receptor antagonist)
- IL4 (interleukin 4)
- IL6 (interleukin 6)
- MMP1 (matrix metallopeptidase 1)
- NAT1 (N-acetyltransferase 1)
- NAT2 (N-acetyltransferase 2)
- NTN4 (netrin 4)
- PELI1 (pellino E3 ubiquitin protein ligase 1)
- SERPINA1 (serpin family A member 1)
- SOD2 (superoxide dismutase 2)
- TNF (tumor necrosis factor)
